TG(16:0/18:3(6Z,9Z,12Z)/18:2(9Z,12Z))
Homo sapiens, Harmonizome dataset HMDB Metabolites of Enzymes

Link: http://www.hmdb.ca/metabolites/HMDB44290
Set type: metabolite
Association: protein-metabolite associations by manual literature curation
Measurement: association by literature curation

Genes (34):
- APOA1 (apolipoprotein A1)
- APOA4 (apolipoprotein A4)
- APOA5 (apolipoprotein A5)
- APOB (apolipoprotein B)
- APOC3 (apolipoprotein C3)
- APOE (apolipoprotein E)
- CD36 (CD36 molecule (CD36 blood group))
- CEL (carboxyl ester lipase)
- CES1 (carboxylesterase 1)
- CETP (cholesteryl ester transfer protein)
- CPT1A (carnitine palmitoyltransferase 1A)
- CPT1B (carnitine palmitoyltransferase 1B)
- CPT2 (carnitine palmitoyltransferase 2)
- DGAT1 (diacylglycerol O-acyltransferase 1)
- DGAT2 (diacylglycerol O-acyltransferase 2)
- LIPA (lipase A, lysosomal acid type)
- LIPC (lipase C, hepatic type)
- LIPE (lipase E, hormone sensitive type)
- LIPF (lipase F, gastric type)
- LIPG (lipase G, endothelial type)
- LPL (lipoprotein lipase)
- MGLL (monoglyceride lipase)
- MOGAT1 (monoacylglycerol O-acyltransferase 1)
- MOGAT2 (monoacylglycerol O-acyltransferase 2)
- MOGAT3 (monoacylglycerol O-acyltransferase 3)
- MTTP (microsomal triglyceride transfer protein)
- P4HB (prolyl 4-hydroxylase subunit beta)
- PLB1 (phospholipase B1)
- PNLIP (pancreatic lipase)
- PNLIPRP1 (pancreatic lipase related protein 1)
- PNLIPRP2 (pancreatic lipase related protein 2 (gene/pseudogene))
- PNPLA3 (patatin like domain 3, 1-acylglycerol-3-phosphate O-acyltransferase)
- PNPLA4 (patatin like domain 4, phospholipase and triacylglycerol lipase)
- SLC27A1 (solute carrier family 27 member 1)
